Gene set: KHS2
Species: Homo sapiens
Database: Harmonizome dataset Kinase Library Serine Threonine Kinome Atlas
Description: mitogen-activated protein kinase kinase kinase kinase 3. This gene encodes a member of the mitogen-activated protein kinase kinase kinase kinase family. The encoded protein activates key effectors in cell signalling, among them c-Jun. Alternatively spliced transcripts encoding multiple isoforms have been observed for this gene. [provided by RefSeq, Jul 2012] (NCBI Entrez Gene Database, 8491)
Set type: kinase
Association: substrate-kinase associations from high-thorughput phosphoproteomics data
Measurement: protein phosphorylation by PSPA

Genes (100):
- RAPH1 (Ras association (RalGDS/AF-6) and pleckstrin homology domains 1)
- PKP1 (plakophilin 1)
- TNNI3 (troponin I3, cardiac type)
- KIAA1671 (KIAA1671)
- C1orf116 (chromosome 1 open reading frame 116)
- EGFR (epidermal growth factor receptor)
- RACGAP1 (Rac GTPase activating protein 1)
- BCAR3 (BCAR3 adaptor protein, NSP family member)
- KHDRBS1 (KH RNA binding domain containing, signal transduction associated 1)
- ERBB2 (erb-b2 receptor tyrosine kinase 2)
- SHC1 (SHC adaptor protein 1)
- PKP3 (plakophilin 3)
- MTSS2 (MTSS I-BAR domain containing 2)
- UTP15 (UTP15 small subunit processome component)
- ZFYVE26 (zinc finger FYVE-type containing 26)
- IRS4 (insulin receptor substrate 4)
- TRPV6 (transient receptor potential cation channel subfamily V member 6)
- CCDC85C (coiled-coil domain containing 85C)
- PLXNB1 (plexin B1)
- GRIA1 (glutamate ionotropic receptor AMPA type subunit 1)
- RPP38 (ribonuclease P/MRP subunit p38)
- MSN (moesin)
- LRCH2 (leucine rich repeats and calponin homology domain containing 2)
- VDR (vitamin D receptor)
- RDX (radixin)
- TNFRSF1A (TNF receptor superfamily member 1A)
- ZNF687 (zinc finger protein 687)
- AMOT (angiomotin)
- FRMD4B (FERM domain containing 4B)
- AATF (apoptosis antagonizing transcription factor)
- MYH2 (myosin heavy chain 2)
- MYH1 (myosin heavy chain 1)
- DIP2C (DIP2 acetate--CoA ligase C (putative))
- PARVB (parvin beta)
- PARVA (parvin alpha)
- PI4KA (phosphatidylinositol 4-kinase alpha)
- MSH6 (mutS homolog 6)
- TRIP12 (thyroid hormone receptor interactor 12)
- ARHGAP17 (Rho GTPase activating protein 17)
- MSX2 (msh homeobox 2)
- S1PR1 (sphingosine-1-phosphate receptor 1)
- PRKCD (protein kinase C delta)
- ILK (integrin linked kinase)
- PLEKHA5 (pleckstrin homology domain containing A5)
- MYH13 (myosin heavy chain 13)
- NHSL1 (NHS like 1)
- MTSS1 (MTSS I-BAR domain containing 1)
- WIPF2 (WAS/WASL interacting protein family member 2)
- SOCS6 (suppressor of cytokine signaling 6)
- GIPC1 (GIPC PDZ domain containing family member 1)
- FHOD1 (formin homology 2 domain containing 1)
- ITGB4 (integrin subunit beta 4)
- RICTOR (RPTOR independent companion of MTOR complex 2)
- INF2 (inverted formin 2)
- SCARF2 (scavenger receptor class F member 2)
- AEBP2 (AE binding protein 2)
- AFAP1L1 (actin filament associated protein 1 like 1)
- BAIAP2L1 (BAR/IMD domain containing adaptor protein 2 like 1)
- DVL3 (dishevelled segment polarity protein 3)
- FHDC1 (FH2 domain containing 1)
- MAP3K11 (mitogen-activated protein kinase kinase kinase 11)
- NCKAP5L (NCK associated protein 5 like)
- SCN1A (sodium voltage-gated channel alpha subunit 1)
- CYTH2 (cytohesin 2)
- SYT6 (synaptotagmin 6)
- GSDME (gasdermin E)
- ADAM10 (ADAM metallopeptidase domain 10)
- PPP1R13L (protein phosphatase 1 regulatory subunit 13 like)
- ABI2 (abl interactor 2)
- ABI1 (abl interactor 1)
- ADCY2 (adenylate cyclase 2)
- RASA1 (RAS p21 protein activator 1)
- EZR (ezrin)
- SLK (STE20 like kinase)
- NUP93 (nucleoporin 93)
- RAB40C (RAB40C, member RAS oncogene family)
- PTPN6 (protein tyrosine phosphatase non-receptor type 6)
- RALA (RAS like proto-oncogene A)
- CASR (calcium sensing receptor)
- TTF1 (transcription termination factor 1)
- BRAF (B-Raf proto-oncogene, serine/threonine kinase)
- TNS2 (tensin 2)
- MMP14 (matrix metallopeptidase 14)
- NOLC1 (nucleolar and coiled-body phosphoprotein 1)
- FTSJ1 (FtsJ RNA 2'-O-methyltransferase 1)
- MYL9 (myosin light chain 9)
- CGN (cingulin)
- LIMK2 (LIM domain kinase 2)
- PUM1 (pumilio RNA binding family member 1)
- ARHGAP25 (Rho GTPase activating protein 25)
- TAMALIN (trafficking regulator and scaffold protein tamalin)
- INSR (insulin receptor)
- NHERF1 (NHERF family PDZ scaffold protein 1)
- CLK2 (CDC like kinase 2)
- PRR5L (proline rich 5 like)
- JUP (junction plakoglobin)
- CTNND1 (catenin delta 1)
- KCNJ12 (potassium inwardly rectifying channel subfamily J member 12)
- PUM2 (pumilio RNA binding family member 2)
- STK38 (serine/threonine kinase 38)
